# CYP1A1 inhibitor 8a

Organism: Homo sapiens
Source: Probes & Drugs

Targets (5):
- CYP1B1 (cytochrome P450 family 1 subfamily B member 1): biochemical pActivity 5.28; cellular pActivity 5.15
- CYP1A2 (cytochrome P450 family 1 subfamily A member 2): biochemical pActivity 5.96; cellular pActivity 5.85
- CYP1A1 (cytochrome P450 family 1 subfamily A member 1): biochemical pActivity 6.88; cellular pActivity 6.82
- CYP2D6 (cytochrome P450 family 2 subfamily D member 6 (gene/pseudogene)): biochemical pActivity 5.3
- CYP2C8 (cytochrome P450 family 2 subfamily C member 8): cellular pActivity 5.05
